Organism: Bos taurus
Source: Gene Ontology annotations
Aspect: biological process
Evidence codes: IBA biological aspect of ancestor; IEA electronic annotation; ISS sequence or structural similarity

Genes annotated directly (4):
- ACE (angiotensin I converting enzyme): involved in, ISS; IEA
- IDE (insulin degrading enzyme): involved in, IEA; ISS; IBA
- CPA4 (carboxypeptidase A4): involved in, IEA
- MME (membrane metalloendopeptidase): involved in, IEA

Further genes annotated to more specific terms (5):
DIO2, CYP19A1, DIO3, DIO1, SPP1

GO term: hormone catabolic process
The chemical reactions and pathways resulting in the breakdown of any hormone, naturally occurring substances secreted by specialized cells that affects the metabolism or behavior of other cells possessing functional receptors for the hormone.
Identifier: GO:0042447
Synonyms: hormone breakdown; hormone catabolism; hormone degradation
Parent terms: is a catabolic process; is a hormone metabolic process
Child terms with annotated genes: androgen catabolic process (2); thyroid hormone catabolic process (3)
